Organism: Drosophila melanogaster
Source: Alliance of Genome Resources disease annotations
Evidence codes: IEA electronic annotation

Associated genes (1):
- Ttc7 (Tetratricopeptide repeat domain 7): implicated via orthology, IEA based on TTC7A (Hsa)

Disease: multiple intestinal atresia
An intestinal disease characterized by the presence of numerous atresic segments in the small and large intestines that has material basis in homozygous or compound heterozygous mutation in the TTC7A gene on chromosome 2p21.
Identifier: DOID:14671
Synonyms: familial intestinal polyatresia syndrome; FIPA; gastrointestinal defects and immunodeficiency syndrome 1; GIDID1; MINAT; multiple gastrointestinal atresias
Parent terms: is a autosomal recessive disease; is a intestinal atresia; is a Gastrointestinal defects and immunodeficiency syndrome
